PRDM9 (PR/SET domain 9) (part 3 of 4)
Homo sapiens, GTRD 20.06

Method: at least one ChIP-seq meta-cluster of the factor in the promoter, -1000 to +100 bp from the transcription start site

Bound genes, continued:
BBIP1, MIR4270, SRRT, ENSG00000267121, UBE2F-SCLY, PRELP, ENSG00000172014, RIMKLA, HTR6, C12orf57, EIF2D, KDM7A-DT, AP001970.1, LINC01551, AC244453.2, GCFC2, THOC3, DPYSL3, MBD3, SEMA3A, GTF3C1, LOC124905176, USP47, PCNX3, ADGRA3P1,
ZBTB1, MAPT, EXD3, OSBP2, PARM1, GPHRA, DLX2-DT, ACP3, CABIN1, MIR1231, SNAP47, NOP53-AS1, LOC124900316, PGS1, ENSG00000232983, RNU6-1306P, RNU6-111P, SIPA1L3, MIR8059, IL13RA1, AL355297.3, ZNF589, TSPAN32, ENSG00000254271, ENSG00000265015,
RNA5SP34, BMP1, N4BP2, FBXL16, ABHD12, IP6K2, ENSG00000178636, ALOXE3, ENSG00000213888, ZNF365, GAB4, PRKCH-AS2, PACSIN3, RBM23, AC069148.1, RNU6-287P, CNPY1, LRRC8C-DT, GULP1, ZP1, TMEM50A, ADIPOR2, PHGDH, EBF1, TGFA,
ENSG00000259349, EGLN1, TP53AIP1, DLGAP4, ENSG00000215158, NUP43, GPR146, AC005323.2, AP002993.1, B3GALNT2, GREB1, NDUFAF3, OCEL1, XPO7, AC005225.1, CDK18, TAX1BP1-AS1, ENSG00000231793, SBNO2, DYRK3-AS1, ANKRD22, RASGEF1A, PPP5D1P, TULP1, DLX4,
ELFN1-AS1, RN7SL26P, PIK3R3, PVT1, C1GALT1, ENSG00000236527, PSD, APOBEC3D, FUNDC2, MCM9, LOC100421093, PRKACB, PKNOX2-DT, MIR34C, DES, RNU6-1019P, ENSG00000276680, ELMO1, PRKACA, MST1L, FSTL4, EDN3, SCARB1, PDHA1P1, PIP5K1B,
CFL1, PTPRD, ENSG00000216813, NDUFAF5, ABCC13, ADGRA3, ELF4, NTRK2, TP53I11, TATDN3, AC090952.2, AL365436.2, CDKN2A, KIAA0232, AC105094.2, AC016717.2, FAM181B, NPPA, ENSG00000272057, FAM168A, ENSG00000271474, A2M, ENSG00000226641, ENSG00000283162, FAM241A,
MYO1C, SIRT5, PHOX2A, ENSG00000253553, ARL6IP5, CRLF1, FGF19, LOC124900372, RPL38, GLIS3, LINC03107, ST14, ABHD12B, RNU6-433P, MIR5089, PLK3, MBD6, KCTD2, COL18A1-AS2, TSPAN33, ICAM2, ENSG00000235559, CWF19L1, ZFP91P1, OLFML3,
MPIG6B, MOCS2-DT, ENSG00000281348, AC002470.1, KPNA5, SLC32A1, NEMP1, AP007216.1, PDCD6IP, ENSG00000260018, ENSG00000215367, ADRA1D, PFKL, CNNM3, SRSF4, DGKA, TRPC1, SF1, CHPF2, SUSD3, ENSG00000236090, RAB35-AS1, RNF215, CYBRD1, LINC01641,
SETDB2, PARP8, ATP10D, GADD45A, ISG20, VPS37D, ADGRV1, FEM1C, ENSG00000279691, MIGA2, HSF4, AC009955.4, SNORD62B, FAM138B, ZFR2, ENSG00000244676, NBAS, ROR2, FAM216A, DANCR, ENSG00000226819, TMC5, ENSG00000231684, CAPNS1, GTF3C5,
MELTF-AS1, ANKRD45, ENSG00000230185, RNU6-1, NDUFS5P2, C19orf38, ENSG00000276609, NRBP1, AC104985.1, PPM1F, POLG-DT, ZBTB8A, ARHGEF37, AC074099.1, TACR1, PIK3IP1, ENSG00000225031, AKR1B1, NDUFA12, MIR6856, AC135050.4, TMEM191C, FLJ13224, ARNT2, ENSG00000227632,
INTS6-AS1, ENSG00000253493, HMCES, AL162171.1, BAK1, ISYNA1, DCLRE1A, EIF2AK4, ENSG00000258425, FGD4, PEG10, MAP4K4, VPS13B-DT, HMGCS1P1, TM9SF4, OR5V1, SCCPDH, DHX16, GHRL, TDRD9, NEAT1, SLC16A2, AL137856.1, CLPB, CLIC1,
AC100791.3, SH3BP5, OR5BN1P, IL4R, AIMP1, GARIN1A, NUCKS1P1, MVP, AP001476.3, ENSG00000232725, ENSG00000255033, AC100763.1, CNTN5, NUB1, AC116616.1, TRIO, RTKN, CPQ, LINC02200, ESRP2, NDUFA9, NOG, ATP9B, TRNP1, LINC01920,
ENSG00000249433, ITGB8, PCGF1, RPS4X, LOC105372969, ENSG00000235408, IL17RC, AL391863.2, LCOR, ACTN4, LINC02253, CCDC85A, SRGAP1, FAM219B, SCN8A, LLGL2, AP002807.1, DIS3L2, GAB2, AC073311.1, KCNIP4, MRAP, NOD1, PLEKHG5, FLRT3,
PLCB4, TBX3, AC246785.3, ADGRB1, TRMU, PARM1-AS1, DICER1, ENSG00000280968, EPS15L1, TAMM41, KIF1C, DELE1, LIFR, AC245452.5, IL1RAP, GCLC, GSAP, ENSG00000265916, HINT2, LINC03084, RAPGEF4-AS1, RNU6-457P, AAMDC, LPIN1, PSMD4,
APOC1P1, NCAM2, LOC100506551, CDHR2, TRAF7, FBXL19, COL6A3, SCAMP4, GRAMD1B, ENSG00000280187, CDC37, PAMR1, LOC101928392, MEX3C, THSD7B, RNA5SP21, ENSG00000232355, RAB7A, ENSG00000213543, YPEL3-DT, ZBED2, MKX, C19orf48P, CCDC178, LGALS9C,
CRABP1, SAR1B, PCNA, CLPSL2, MESP1, LRRD1, TMEM9, PRDM2, TIAM1, TET2, CCDC92B, WHSC1L2P, ENSG00000283299, ENSG00000249085, TP53BP1, BCR, MOB1A, ENSG00000272724, MDFIC, ALK, DSC2, TAS2R1, SLC4A2, PLEKHO2, VRK1,
AC008406.3, PGLS-DT, POPDC1, INTS6P1, UBA6-DT, ITM2C, ENSG00000254427, TSEN54, SCML1, NR2C2, RNF11, SH3BP4, ENSG00000236216, TCF12, ZSCAN22, GAK, ZNF410, DERA, PRPF19P1, NUP188, DEF8, LINC01833, NPC1, FHL2, SNX7,
MBD5, FBXO5, DST, OGT, ENSG00000267148, LNPEP, ENSG00000270160, GATA4, ESRRG, ZNF236, CBX3, ZDHHC9, RNA5SP419, TNR, JPH2, VPS13C, ENSG00000258101, PER3, ENSG00000273537, NUP133, CDC23, AC092590.1, ENSG00000227766, GKAP1, NDFIP2-AS1,
LOC112268431, SLC5A2, DOCK10, NNMT, STC2, STK24, ENO1, PEX39, LRRC32-AS1, CERS5, HUWE1, AC022154.1, MINDY1, ZBTB38, FBXO34, RNU6-110P, IGF2BP2, PSMD6, IER2, TCEAL1, TSLP, SH3BP1, NR3C1, PARN, DAB1,
USP14, ACTG1P25, POMT2, AL450468.2, UBFD1, CDCA2, GPBAR1, ABL1, AMANZI, CRYGEP, PCBP1-AS1, LHFPL4, GPC6, TMEM212, AL365181.3, RPS26, ENSG00000263729, PDLIM1, AC138466.1, PTPN12, ENSG00000233359, CDHR1, SNX9, ENSG00000273724, COQ4,
ENSG00000260148, PHKG2, KLC4, CNTFR, TIGD1, SRPX, ENSG00000225046, TAGLN, LHFPL2, RASL12, UBE3A, AS3MT, ENSG00000283580, AC007405.2, MMP13, NDEL1, MTUS2, RNA5SP304, HNRNPC, ENSG00000224361, RB1-DT, PGRMC2, NDRG3, AC126773.6, PTPN18,
GART, LINC01399, PELP1, RPSAP31, FGD5P1, RNF19A, GSK3B, OBSL1, CREB3L4, BANCR, LGALS7, IFT74, POLD2, ASMER1, ARHGEF7, WDR82, DIRAS1, PPP2R5CP, SELL, GPR158, INPP5K, ENSG00000280132, TSKS, HES1, ENSG00000204055,
FAM50B, LUC7L, ENSG00000278013, RNF135, CEP192P1, SHC4, ELL3, CAMKK1, ZEB2, BMS1P4, PLXDC2, ITGA3, NOP10, ENSG00000275646, SLC2A1, STON2, LCIIAR, TRIM31, RAB6B, MICF, PRUNE2, CCL25, LRRK2, MIR23A, CCNE2,
NOL8, PTGER4, LOXL1-AS1, S100A11, SPPL2A, MYCBP2, TMEM263, CCDC71L, KRT8P18, LINC00261, CHDH, PROSER3, KRABD3, ANKH, BATF3, ENSG00000181135, CIMAP1C, DDX60, UBA3, PPP2R2A, ENSG00000249333, SYTL1, TMEM64, CACNB1, SOS1,
MIR145, ENSG00000269303, TGS1, MUC12, AL592182.1, KRAS, UBE2K, ATF2, AC093668.2, AQP7, GEMIN5, CITED2, RC3H2, CACHD1, BCDIN3D-AS1, SAAL1, MSH2, SPRYD3, NOL11, AL096828.1, LOC124904553, DDX50, AL132711.1, ENSG00000231881, CCDC8,
COMMD1, ENSG00000249780, AC005597.1, LOC101928965, ENSG00000158747, ITGAD, MEF2C-AS2, LINC02026, LINC01876, NPHP3, ENSG00000230555, CNIH4, RNU6-451P, DDRGK1, MPI, LPIN3, POLR3B, ENSG00000251276, PPP1R14B-AS1, LOC645967, CCR10, AC008115.1, ENSG00000269514, PDGFB, ENSG00000259424,
CLIC5, SULT1C2, PRKD2, CHRM5, RBM26, TRIM29, DENND6A, AGBL5, ENSG00000234648, TLX1, KRT8P14, ENSG00000272205, AASDHPPT, KCNJ2, GRIK4, ARC, LOC124903372, ENSG00000259826, HS1BP3, LINC01126, GAB1, CDK5RAP2, MIR618, MICU3, LINC01040,
LOC101929270, RPL14P1, ANKAR, SLC39A1, KBTBD2, AC007491.1, ENSG00000224418, NLRP1, RAC2, ENSG00000256673, THSD4, SPRING1, ENSG00000254182, ENSG00000256917, SIX1, GRID1-AS1, AC023300.1, AGAP3, GPN2, QSER1, ZFYVE9, ENSG00000205018, CEP76, IQSEC2, SDF4,
TMEM119, DNAAF9, RNF187, ENSG00000259603, PPFIA4, DYNLT2, HYI-AS1, RPL26P27, RP2, ATF6B, BASP1, SUN3, SURF6, PEPD, OLFM2, TRIM35, NHEJ1, DNAJC22, CCM2L, SLC22A11, SHD, FBXO17, AL031714.1, ENSG00000224669, SEMA4A,
IGHV3-23, CSNK1G3, AC004080.4, HNRNPA1, DRC11L, CABCOCO1, ZNF324B, RAB41, ZNF219, IFT27, ENSG00000229291, ATXN7L1, POLR3K, ENSG00000249421, CD2BP2, ENSG00000226239, ENSG00000283010, CA6, ENSG00000224237, NOL4, ENSG00000255088, CDH23, MAN2C1, ENSG00000266969, GIT1,
ROBO4, CHKB, ENSG00000214559, YAP1-DT, VCF1, WNT10B, SHISA8, TIMM17A, PGM5P2, SLC9A3, CNPPD1, LOC105369885, DNAH10, ENSG00000233491, NDFIP1, AC009570.1, EOLA1, THADA, BLOC1S3, ENSG00000253889, CACNA1B, CDC42SE2, ENSG00000266786, JPX, CARD19,
HACD2, DNAH3, PSTPIP1, C2orf68, TRAPPC1, LRRC78P, CCND1, LRRN4CL, ACSM5, SLC29A1, TMEM63A, CYB5R5, SDCBP2P1, ALDH1B1, LUZP6, ENSG00000227708, FXYD4, SMAD1, MIR3167, NECAP2, DDIAS, HOXD10, AL772337.2, RPL5P28, TIMM10,
STARD4, OGFOD3, RPS3AP23, RBM6, ENSG00000249669, PTGIR, TMEM190, DUTP6, AL136115.1, ENSG00000265099, ENSG00000248334, SP140, ARFGEF2, PCDH1, AC003982.1, LOXHD1, RN7SL784P, RNA5SP413, PRCD, HOXA10-HOXA9, MIR6851, ENSG00000258384, ZNF771, LBR, RNF2,
SUPT5H, A2ML1, SHF, SESN1, ACAA1, CTDSPL2, RPS25P3, LOC105371712, AMHR2, AL360169.1, PCCA, USHBP1, SNORA26, AMMECR1, RN7SL472P, STK4-DT, TMED1, SH2D2A, RN7SL515P, LRRC17, FAXC, ALKAL2, HEY2, ARHGAP31-AS1, AMZ2,
PDGFC, MIIP, PIGBOS1, PARP4, KANSL1, MARK2, ENSG00000250762, RAPGEF4, LST1, ENSG00000280319, TMED5, ENSG00000273189, AC093512.1, ENSG00000236355, ZNF574, PGR, SPIN1, AC060765.1, ZNF512B, GSTZ1, UEVLD, RAP1GAP, NFIB-AS1, SLC27A2, STARD13,
ANKRD63, ENSG00000237402, METTL2A, TPT1, WFS1, TEX2, AMH, ENSG00000229749, ATXN7, SCN4B, PLAG1, DUSP1, ENSG00000259273, MTG2, CYCSP55, ATP1A2, DCLK1, DYRK2, CAMK1, PRICKLE2-DT, WWP2, FAM171B, ZFP30, AC006357.1, LOC105370792,
EDC4, SRGAP2B, ENSG00000261190, GUSBP11, CCDC68, ARHGAP21, FOXO1B, SDK1, ZNF321P, ZIC3, AL133355.1, LOC124907880, LINC02142, RN7SL263P, GLOD5, MRAS, HTATSF1, SCAF11, MED14, FGD2, CAMK4, LMX1A, ENSG00000204422, ADAM23, ENSG00000283202,
LPL, SENP6, ENSG00000270513, ZBED8L, AFG1L, MIR302CHG, MIR4492, ENSG00000255073, INTS2, RPAP2, DIS3L-AS1, DOK3, ZC3H11D, SFXN5, CLDN5, HMGN4, RER1, AC010997.3, APOA1, SYPL1, SBF2, ME1, CEP192, TIMP1, ENSG00000187172,
SEPTIN7, KLF5, RYR3-DT, ENSG00000213331, MPST, SQOR, ENSG00000224430, GMPR, ZFAND5, GNG11, RABEP2, AP000936.1, AC016405.2, SCGB3A1, NEUROD4, ENSG00000235237, HSPA1B, MICU1, KLHL5, MCF2L2, SGCE, GSTO1, ABCA4, PMEL, CCDC97,
ZBTB18, CYP21A2, IGFBP6, CEP104, ENSG00000250692, LINC02846, RNA5SP412, MIR6769B, CTBP1, ENSG00000231424, CDC34, ENSG00000230690, RNVU1-15, MMP20-AS1, ANKRD13C-DT, ENSG00000198106, AL592114.3, CIZ1, SH3PXD2B, MCC, PPP2R3C, PKP4, LINC02774, LRRC49, HIVEP2,
LRRC19, FGR, GGT6, TRIB1, KREMEN1, LINC01762, CTSK, SQSTM1, NKAIN1, ENSG00000235628, AC073569.3, UBASH3B, SCARA3, AL132796.2, ZNF503-AS1, B4GAT1, PRSS53, SMPD4P1, AL590235.1, SOX2-OT, G0S2, ENSG00000231827, MAP6, SHISA5, GPR161,
KRT17P6, KDM2B, AC147067.1, CLDN10-AS1, ENSG00000270673, KLHL35, BRAT1, TRMT1, NHLRC3, ENSG00000224416, VLDLR, CIMAP1D, AC009133.4, AC007375.3, DDX41, ENSG00000234350, CRYGS, RNU6-752P, CMTM2, ATP2A2, AKIP1, LINC01780, NTAN1P3, ADGRL2, AC011498.2,
APP-DT, COPB1, CECR2, EPHA1-AS1, Z93241.1, ENSG00000223768, LIMS1, ENSG00000226435, GNAQ, UBASH3A, AC079313.2, TMEM109, POGZ, GPRC5A, TBC1D2B, IKZF2, AC126696.1, ASCC2, RN7SL731P, PEAK1, SCRT1, IFNAR1, LINC02056, PDE4B, ENSG00000258569,
POLR1B, RPL30, DUS1L, LOC124902108, SLC12A1, NT5C3A, SYT1, PRR3, IFNGR2, MED21, RHBDL1, SNPH, CHN1, SRXN1, AC002310.2, ENSG00000164616, KRIT1, ENSG00000258571, EPAS1, FSHB, MYO5B, SLC19A3, ENSG00000279174, INPP5A, TIMM50,
ENSG00000225760, DCAF8, CCK, XIST, GAREM2, TBC1D31, ESRRA, AAAS, TRPC4AP, LINC01089, ATF6-DT, TIGD6, C6orf118, TEX52, AC010422.2, ZNF462, CAMLG, GALK2, SGSM1, AC026471.4, AJ011931.1, PRPF4, CXorf65, AC108673.3, ACTA2,
MIR6504, PRPH, AC005828.2, WWC1, H3C9P, ENSG00000225293, CCDC106, RNVU1-28, KMT2C, LOC100132857, IMPA2, ENSG00000253355, AC093620.1, FAM215A, H3P41, RTTN, EDN2, EFS, KDSR, PCDH19, CHROMR, MIDN, HAPLN1, ENSG00000233547, PP12613,
CRHR1, ENSG00000275406, DDB1, BMPR2, GSE1, LRP4, RPS27P16, IRF2-DT, AC121761.2, IGF2R, ADM5, ENSG00000224466, LINC02241, ENSG00000236269, ENSG00000226564, LINC03007, ENSG00000258982, FAM66C, NR2F1-AS1, TUBGCP3, ZNF354B, ENSG00000233020, KASH5, DGKK, OPLAH,
LINC00365, LRRC15, AC003035.2, FAM240B, AC092484.1, NECTIN4, NKX2-5, SIAH1, CHRDL1, ENSG00000274827, PHF3, ERMARD, PNMA2, APAF1, MIR5691, PHYHD1, SAMM50, ENSG00000223635, SDAD1, TBCCD1, GPX3, MSC-AS1, ENSG00000235278, CCDC34, CZIB-DT,
RPL26P3, ZGLP1, KRTAP2-3, COL11A2, KRT7-AS, WAC, CRIM1-DT, HS2ST1, VRK2, SLC30A2, SUZ12, MIR3616, AZIN2, H2BC6, ATIC, PALS1, C1QL2, PRSS23, ARV1, ENSG00000225422, ENSG00000271380, TUT1, AC245014.1, RFFL, EML2,
PER1, SULT1A1, CDC42BPA, BOP1, BHLHE40, BCAN, ALPP, MFSD12, ITGB4, ENSG00000217372, AL139288.1, LINC01664, ENSG00000279977, TENT4B, PRRT4, TUBB6, CADM1, CUL9, TUBA4A, KDM5B, LIMD1, RN7SL399P, NOS3, IL2RB, TNIP3,
IFITM5, KC877982.1, AC139887.4, ENSG00000165121, ENSG00000267140, TTLL9, ACVR2B-AS1, AC021016.3, ENSG00000248409, ENSG00000228667, ENPP3, GOLM1, ENSG00000275348, MMP23B, MAOA, INSRR, Y_RNA, AC018653.3, MAHAC, MIR8052, MORN5, TMEM150B, RNFT2, RNU6-479P, ENSG00000264538,
COP1, TNNT2, ENSG00000275945, RAG1, HLX-AS1, RFX5, TEN1-CDK3, ENSG00000224372, ABCG2, ENSG00000137843, PDXDC2P, AZGP1P1, ENSG00000245910, GATA2, LINC00158, STK11IP, TMPRSS11E, EDRF1-AS1, EPOR, CASK, FGD3, TESC, NDST1, TTC7A, DCX,
OCLN, LTBP3, FAM228B, ZNF618, AJ003147.1, FOLR1, AXL, Z94721.1, SP3, COA5, LINC02609, SNRNP25, SNORD63, TRAK1, LUZP4, AC092944.1, ENSG00000261348, BCAP29, MAFF, GGA1, ENSG00000263125, LOC101928893, PTPN1, CAV1, FZD8,
ENSG00000270400, ENSG00000251508, NCAM1, MIR96, HECW1, AC026464.2, FENDRR, DCLRE1C, ATF6, RUSC1, TTC13, ZBTB10, RNF180, GTF2A1, CCT6A, SLC7A5, BGN, AC246787.2, AL139246.4, PCGF3, S100A9, NIPSNAP3A, TBC1D5, HDAC7, BORCS8,
OSBPL8, LNC-LBCS, TMTC2, KCNK12, AARSD1, EMP2, AL512625.2, CDKN1A, ENSG00000267952, TRIM4, FAM53B-AS1, ELFN2, LRP1, RACK1, TSC22D1-AS1, AGAP2, SPTBN4, RN7SL713P, Z97192.1, ENSG00000233044, IFT25, TRPM3, C11orf21, ENSG00000261727, MMEL1,
AL359915.1, SALL1, HDDC3, PLD1, TEX29, PXT1, ENSG00000231585, POU6F1, LGMN, MIR8070, SLC22A31, DESI1, PLEKHA2, SLC35F5, LINC01547, DHRS13, MAGEE1, GPAT3, RPL22P18, AC115102.1, ZNF114, HAUS7, ZNF444, ENSG00000230502, DENND4A,
ENSG00000279609, KMT2A, MORF4L2, PTMS, CLIP1, STAT4, NAA10, HFM1, CELF2, BOD1L1, CHGB, TMEM79, PTK2B, HDDC2, UPK3BP1, ARHGEF39, ZFYVE28, G6PC3, CHL1, NRTN, ENSG00000255835, ALG10, STK35, FBXO32, AKR1C2,
ATP12A, KCNJ2-AS1, GTF2IP4, RAB11FIP3, COL13A1, MSH5-SAPCD1, FYN, ENSG00000232445, ENY2, RPS12P17, INPP4B, UBTF, SPIRE1, AC079305.3, LOC105374768, TDG, PDIA4, MOBP, AC022400.2, TTC38, KIAA0586, GDI1, OAZ2, NUP62, RETREG2,
SCG5, SATB2-AS1, AC211433.2, ADCY2, WWTR1, LTBP4, CALHM1, TMEM169, BAZ1A, DSC1, AC099786.3, SLC5A4-AS1, RN7SL712P, MTND1P26, DENND1A, DBNDD1, PRTFDC1, ENSG00000279611, PROX1, TSPAN12, MYL11, NLRP3P1, CCN3, SELENOS, B3GALT4,
BBOF1, MTCO3P47, TBL1XR1, ESM1, CORO2B, CASP3, AC079031.1, ENSG00000245750, ENSG00000254467, CYP17A1, BICRAL, LINC01623, UBE2S, NRIP1, SLC37A1, AC090286.1, ENSG00000228252, IFITM3P2, NR3C2, FBXO42, MRPL37, NAP1L4, GLDC, SKIL, MIR124-2HG,
TMEM178B, CHP1, RN7SL120P, LYRM1, AC022098.4, FOXP2, BMAL1, PSD2-AS1, LAMP1, XYLB, LYPD5, BBLN, MTHFR, AP3B2, LOC644909, TRIP6, ENSG00000273472, HOXC4, PHLPP1, AZIN1, HIPK2, ROR1, MEIS1, KCTD5, ENSG00000244239,
TM2D3, LOC105376892, ENSG00000270299, TEKT4, CCDC122, PPP5C, AC242426.2, NLN, HKDC1, INSIG2, ENSG00000280363, ENSG00000237753, RNA5SP358, GRM8, COMMD3, LEF1, SHISA7, DENND1B, TBC1D19, AC012358.3, CNIH3, DNMT1, NSG1, TSC22D2, LINC02722,
RUNX1T1, FGF14-IT1, HEIH, APOBEC3A, FLII, MYRF, ZBTB4, CARD10, FANK1, AL353651.1, MPZ, CHAT, LAT, TLNRD1, UGP2, ADRA1B, LINC00184, SUGT1P4-STRA6LP, HOXA10-AS, NBPF14, AC015813.4, CELF1, CFAP251, MCFD2, AC003688.2,
WSB2, AC051619.6, TGIF1, LSR, RNF14, TMEM132A, AC092078.1, ATF5, AC010542.4, TXLNB, AC106795.3, ENSG00000215093, KIFAP3, ENSG00000233643, PLXNB3, CDKN2B-AS1, GLE1, CLCN4, GSS, SIN3B, HTR5A, CDHR5, TIMELESS, TRPV5, ZFP92,
ASIC4, TGFBRAP1, WWC3, NRXN2-AS1, ENSG00000229081, RAD23A, HNRNPCP3, CPS1, PC, ENSG00000235200, AC009133.2, AC120114.2, ENSG00000270427, ENSG00000248571, ARHGAP39, RNASE9, MAP1S, MMP15, RAPGEF3, LINC01852, ENSG00000255432, RN7SL663P, CFAP61, ENSG00000276528, CEP135,
ENSG00000268889, ELANE, LRR1, ALG1L9P, PDS5B, LINC02017, MAPRE3, ASPNAT, DEUP1, AC093010.2, BCL3, LINC01003, TBPL1, SLC1A2-AS2, MIAT, FAM167A, DAB2IP, ENSG00000255700, EMILIN3, GAL3ST1, WASH3P, ZNF280D, AC007014.2, HMG20A, AL645941.1,
MYH11, PCDHGC5, TRIM6, LOXL1, MPC2, FGF14, MIR6799, CDC42, ENSG00000230053, C12orf60, ALG6, KCNAB1, KIF5B, CCDC57, GRIPAP1, ODC1, MIR3180-5, ABRACL, CANX, AL031773.1, ENSG00000185960, NAB1, PPP1CC, SIPA1, HOXA5,
ENSG00000279619, ZNF143-AS1, AL645608.2, ODAD1, ZNF800, SYNJ2-IT1, AL008635.1, LOC107987282, ENSG00000226864, ARHGAP12, ENSG00000234761, HYI, REXO2, ENSG00000258790, NEXN, IGFN1, IMMTP1, APH1A, ENSG00000267299, H6PD, ENSG00000255267, BRD4, AC018553.1, IFITM3, SREBF2,
THOC7, ZNF843, ENSG00000267456, SPECC1L, LASP1, CILK1, PCBD2, ACOT12, AL355376.1, LMO3, ANKRD36C, PIAS1, MIR4254, PPP2R5E, ENSG00000223478, SCFD1, ZNF148, RASGRP4, RAPGEFL1, PABPC4, CRELD1, AL359851.1, LOC124900266, LINC03052, LINC01410,
MIX23, ENSG00000258665, FARP1, TMEM191B, TNFRSF13B, AC120024.1, ZNF473, ITGB2, GNB2, SLC9A3P3, ZNF804A, PIP4K2A, AFG2A, ENSG00000255105, NLGN2, AGBL1, ITIH4, EPHA10, AC002128.1, ENSG00000276784, AC019197.1, RASSF8-AS1, SLC38A2-AS1, FYTTD1, FANCA,
AC012150.1, AL161785.2, SNTA1, ENSG00000262880, INF2, ENTPD8, C10orf95, ENSG00000283057, METTL15, EDC3, TCAIM, LINC02040, FRG1BP, ALDH5A1, CSRNP3, PRPSAP1, XKR5, FEV, PCSK5, ENSG00000233990, SMUG1, SOCS5P2, DPP7, LOC105370103, ASPA,
FOS, CRYBB2, PSG4, COL7A1, DLST, POR, ENSG00000272663, BTBD2, RIMS1, MIR196A2, SLC7A1, RECQL4, FBXW7, PTK7, FNDC4, CNTN1, DROSHA, YBX2, MLF2, SMAD3-AS1, LINC02112, TIE1, NUMA1, RSPH3, ENSG00000230526,
VANGL1, RNU2-63P, RNA5SP146, CAPG, AL117190.2, RPS26P22, FBH1, KIF23-AS1, CDIPT, PRKG1-AS1, GALR1, CMBL, AGO1, NEK7, EXOC7, ZCCHC9, FIGN, AC109492.1, NEUID, SOWAHD, AL360181.1, HORMAD1, CCDC88A, SHH, SLC44A3,
SEMA3G, UBQLN1, VIRMA, RNU4ATAC, BCL6B, RPSAP60, TRAM2, CPAMD8, GPR199P, ENSG00000277199, DBNDD2, AC003070.1, ONECUT1, C6orf47, AC084018.1, RSRC1, ENSG00000215154, SEMA6A, STOML1, ASS1, ADCYAP1, TACO1, AKT1, ATXN7L2, SMG7,
SEMA6A-AS1, ENSG00000214669, MNMIP1, OLIG2, USP39, ENSG00000258539, ENSG00000236017, AC008060.2, AC127496.6, CPNE9, EPHB6, PM20D1, KLHDC1, ADM, CYP24A1, BRD3OS, VSX2, AC026401.1, CDC37L1-DT, MAP1B, RBM4B, ZNF160, PANK1-AS1, ENSG00000220267, NPRL3,
ENSG00000270562, CCNYL1, ZNF516-AS1, NEBL, ERMN, SLC48A1, SLC9A6, ENSG00000236060, LIMK1, ATAD2, TDRKH-AS1, MIR6776, AP003393.1, RAB42, CYP2B6, ZFHX4-AS1, ENSG00000250222, GALNT1, TPM4, UTRN, SOAT1, NFIB, ALKAL1, LINC00941, ENSG00000253434,
RPL7A, TNFAIP2, YPEL3, APC, BIN1, ENSG00000231150, MIR548AW, HCP5, AC121757.1, ASRGL1, PLB1, ACCS, AC006003.1, CDK5RAP3, HOXA11-AS, APLNR, CRYM, ENSG00000196826, SRSF3, Z97353.2, CRTC2, SNORD43, PHF24, LOC388282, ENSG00000259565,
ENSG00000119812, DGKI, LOC105375523, FBXW4P1, ZNF579, VPS54, UTP4, ENSG00000253660, MAP2K6, CDK3, AGO2, WWP1-AS1, HRAS, BCKDHB, HELB, KCTD15, FSCN1, DGKZ, CERKL, GAPDH, SNAI3-AS1, HNRNPAB, CNGA1, MIR4710, SEC14L1,
SAXO6, ENSG00000261719, NOBOX, HAS2, SACK1F, BFSP1, MRPS27, ROMO1, STK32B, ECSIT, ENSG00000203616, LINC02649, TMEM123, ADGRA1, LRATD1, NACA4P, KLHL26, CHST11, SYBU, MSH3, AC068205.1, EPB41L5, CNIH2, ENSG00000272710, TFE3,
RNU1-18P, KLHL30, BARHL1, PRKCZ, LINC01770, CAPN3, KRTAP19-1, PKD1P6, ATXN1, OSGIN2, FAXDC2, RBM11, NEK6, ISG20L2, ENO1-AS1, PAWRP1, AC004466.2, GALR3, KLHDC10, PLPP3, ENTPD6, LINC02711, LOC100128093, RNU2-70P, MAPK6,
AARS2, ENSG00000268149, AL035427.1, TMEM244, FGF2, TTLL12, CTSL, BRCA1, LITAFD, ENSG00000260157, LINC02790, SNX30, EPN1, FOXL1, LINS1, MAN2B1, CBX6, AC079305.1, LOX, PRRX2, CCDC14, TLCD3B, WNT6, FTSJ1, C4orf33,
GPR173, ENSG00000260475, FPGS, INTS9, GDPD5, MBOAT7, TBX6, POLR2H, MGC16275, RFX5-AS1, CRYZ, ENSG00000253549, CACNA1A, C2orf15, HCRT, DNAH17, CFTRP2, SRPK1, WRAP53, MIA3, MED6, FBXW4, AC021739.2, ACAP3, USP8,
AC022146.2, BOLA3, ADGRA2, LMO4, BLVRA, MACIR, RBM10, SLC7A7, HMCN1, SECISBP2, CNOT10, AL121578.3, NLRX1, XPOT, NBEA, ENSG00000174403, TMCC3, AC064807.3, ABHD3, DNAJB2, AC051649.1, AC068790.9, TGFBR3, MBLAC2, TMEM74,
ANKLE2, KCNA3, ST7-OT4, AP000439.3, PTH1R, ADAM11, BUD31, RPS4XP5, RASGRF2, PDCD2L, OR7E159P, PASK, ENSG00000205433, ENSG00000249367, CIPC, ENSG00000255838, HS3ST4, SH3BP2, MAGED2, CEMIP2, TMEM260, ZSCAN20, RILPL1, DNAH11, U2SURP,
ENSG00000224671, NUDCD3, UTS2B, LINC03143, SLC20A2, ZC3H7B, AC008608.2, ENSG00000280403, RBSN, ZSWIM8, SMAD6, DSC3, INTS4, RPL23AP94, LINC01962, ENSG00000197912, MUC3A, COG2, AMPD2, RN7SL371P, LANCL2, CAMSAP3, PLAGL1, THAP12, MIR1260B,
SEC14L3, USH1G, ENSG00000261242, KSR1, SPIRE2, ZDHHC14, CXCR2, EHBP1, SOCS3-DT, ERP44, MX2, AL358613.2, ENSG00000254860, RPSAP25, PPP2R5C, SKIDA1, SOCS5, HERC4, LRTM2, PCNT, MARK4, SNAP23P1, ZNF354A, KAT14, SLC27A1,
AC009654.1, NCOA4, CD109-AS1, ENSG00000225126, AL391335.1, ZNF133, AC007922.1, CDCA8, AC121338.2, AL138995.1, AC013394.1, CLUL1, ABCC8, PRR11, ODAPH, SMIM13, AC135178.4, ROM1, GGNBP2, ENSG00000280040, CDYL, AGL, PLCH2, SPAG4, CDC14B,
HSD17B1-AS1, PPP4R1, CD101-AS1, ETV1, NRBP2, CKMT2-AS1, FAM204A, ANGPT1, ENSG00000233313, FGF13-AS1, FAR2, ISLR, STON1, AC103925.1, ENSG00000271707, AC233992.3, AL162431.1, GLUD1, ELK1, PELI2, RTN1, KCNJ5-AS1, GRK3-AS1, ENSG00000279572, NFIA,
COL21A1, SMPDL3B, DDX42, TP53, EBF4, AC009120.2, URGCP-MRPS24, TTC39A, FKBP4, ZBED1, CROCCP3, BAHD1, TSPAN9, GPC5-AS1, ENSG00000226394, AL353593.1, ENSG00000225413, FMR1-AS1, PNPLA1, RCAN2, DTNA, IGLVI-70, ANXA2, LINC01470, ETS2,
LINC02454, ZNF774, ENSG00000223791, MIR4672, SOX9, IP6K3, PHF8, TRPC5, LINC02798, CDC25C, ZFP1, ENSG00000274977, SYNCRIPP1, AK4, ENSG00000259755, ACIN1, XKR6, TARS3, CUTC, ZNF592, MRPL24, RABGGTA, VASH1, ENSG00000227001, BARX1,
ENSG00000242759, MTRR, DMTF1-AS1, SARS2, MIR1284, MGAT4C, PAWR, STEAP3, U47924.2, KRT18, ABCE1, GSN, HLA-B, PPIF, BAHCC1, E2F3, DMKN, FAN1, DOCK8, ENSG00000214145, MIR4500HG, EGFR, DMTN, AL139397.1, ATP6V1G2-DDX39B,
FAM47E-STBD1, GRIA1, CD3G, ENSG00000256817, RN7SKP112, TNNC2, B4GALT4, ENSG00000228670, LOC124900329, FLYWCH2, CFLAR, INTS14, UNC13D, SKP2, PHACTR4, HSD52, RMDN1, ENSG00000226486, LINC00658, VPS33B-DT, KYAT1, SLC26A10P, ENSG00000226330, LOC128071543, ENSG00000206120,
PPP1R9A, PLA2G6, MMD2, MANSC1, ENSG00000103200, ZNF121, LOC124900437, SRC, SLC25A34, MARF1, CD46, C20orf203, FBXO41, TRIM7, CCDC159, ALKBH5, AQP11, AC239799.1, ENSG00000259641, BEAN1-AS1, ENSG00000204860, KRT8P12, SNX30-DT, ENSG00000267395, ENSG00000213560,
S100A1, XPO5, LRWD1, PSMD8, HDAC3, STK10, PRIMPOL, IL1R1, MIR6720, ENSG00000223725, SPECC1, PRR5L, VWDE, KRT72, MYO18B, SPATA42, ITPR1-DT, ZDHHC13, ITPKB, TMEM123-DT, MCOLN3, RNU1-36P, NR0B1, RPL32P18, TMEM161B-DT,
HMGA2, ADD2, TOM1, IRS4, CBLN2, AL691482.3, PPP1R12A, MAPKAPK5, GAS6, LOC101927344, ENSG00000259374, KCNT1, VDR, MRPL22, ENSG00000274420, AC026355.3, CHRDL2, AC006450.2, TFPI2, PLAA, ITGAX, A2M-AS1, BORCS5, MYPOP, ENSG00000116957,
PRSS27, UBE2J2, REV1, CAPN12, PLA2G4E-AS1, RNF227, PRSS3P4, APOLTP, TSR1, CLDN4, TRIM6-TRIM34, SNORD116-23, ENSG00000272980, MND1, KRT42P, ENSG00000237426, TAPT1-AS1, TMEM65, NEUROG2-AS1, LENG8-AS1, MAGI1-AS1, MRPL45, RIOX2, SMARCD2, LINC00670,
TBC1D4, ENSG00000249365, CAP2, CGGBP1, LINC03235, ATP2B1, PDXDC2P-NPIPB14P, ABCD4, ENSG00000259929, ABHD6, SEC22C, HIRA, ZNRF3, DRC10, APEH, C1orf220, TBK1, SCN1B, TTC36-AS1, APLF, UBIAD1, ALOX12B, GRK3, ACAN, FOXQ1,
AC011445.1, LOC124901355, STYK1, AC026462.4, PRRT1, ENSG00000280216, ENSG00000239556, LGR4, SMKR1, LOC101927993, KLHL11, SLFNL1, KDM1B, RBX1, RTL8B, ENSG00000258507, ACTR3C, MIR3158-2, ENSG00000256709, TAGLN2, PSMC3IP, C6orf132, BEGAIN, DCXR-DT, RBBP7,
ZNF467, AC009126.1, ENSG00000236504, GRID2, ENSG00000204709, PLA1A, OTULIN-DT, OAT, BRSK1, ZDHHC19, PABPC1L, SMIM29, ZFPM2, ATP8B3, SNORD83B, RELN, ENSG00000226803, IFI44L, UQCRC2, AC137579.1, AC012456.1, LOC124906280, KHDRBS1, EPHB3, AL139254.1,
AL162591.2, SSPOP, IGSF1, BRWD3, ENSG00000255330, FLOT2, ID4, RNA5SP89, AL035658.1, AC015849.2, KRI1, CD40, EXOC1L, CYBA, XPO1, H4C1, SLC26A5, MRPL55, UROS, ENSG00000260572, NOL12, MRPL30, RIMS2, AC010300.1, ZNF689,
SESN3, RASAL1, IGLV1-44, ENSG00000249673, PI4KA, MIR5708, TMCC1-DT, TACC2, DPY19L1, IL9, SDCCAG8, LOC613206, SEL1L2, CD19, MMP2, ELMO2, SRPRB, PHACTR3, ARFGAP1, TBC1D8-AS1, PACRG, DPF3, SLC4A5, TBX21, ENPP5,
RNU6-201P, UBE2H, SEPTIN1, AC008897.2, ENSG00000260000, UBE2L6, EMP1, LINC02133, TPD52L1, B3GAT2, DNAJB5, AC003991.1, GUCA1A, MAP2K4P1, GAS5, TGFBR3L, ENSG00000231222, MIR4418, PLBD1, SPATA22, RTN4RL1-AS1, ZNF70, ADA, RXFP2, AC008686.1,
P2RX4, CHRAC1, DOP1A, LPCAT2, PPDPF, ENSG00000245694, RN7SL468P, CYP1B1-AS1, TILRLS, SERTAD4, ENSG00000236606, LRRC52, C19orf12, SLITRK1, EP400P1, ZNF775, JPT1, PPIC, SLC35F3, GFOD1, CACNA1I, AP000785.1, AKR1C8, ATP1B3, CH25H,
INTS1, BDH1, IRF8, PPIG, NBEAL2, GPATCH1, KCNC4-DT, ELF1, PAX1, BMS1P1, SLC8A2, SREK1, SLC25A15, LRRC37B, UBQLN1-AS1, ETNPPL, UPK2, AF129408.1, NFKB1, SDCBP2, MYOZ3, ABCB10, SFTA3, TRAPPC8, CLINT1,
SEMA3E, WDR45, CR2, GSTM3, EXOSC6, LRRCC1, SOCS3, ENSG00000255864, NAPB, ATP7A, AL356488.2, SVIL-AS1, CALML5, ZNF564, VWA7, ENSG00000214748, GID4, CASC2, ENSG00000274468, SRPK3, CIB2, ATP1B2, BOC, ENSG00000230914, IGF2BP1,
SPINK2, GDPD1, EML2-AS1, HPCA, ENSG00000234518, POU4F1, CHID1, VCAN-AS1, ENSG00000274760, SORBS1, KAT6A, SIX3, ADA2, EMC6, KCNQ2, SLC2A8, RHCE, PRRC2B, BCAR3, LINC02611, LTBP2, ZSCAN16-AS1, MDGA1, ENSG00000250560, MIR6775,
ENSG00000233529, IQSEC1, ENSG00000232668, TUBGCP2, EPC2, ENSG00000268083, SOS2, UBE2G1, WRAP73, SAPCD1, PLEKHM1, MIR1976, ENSG00000273860, ENSG00000267417, ENSG00000233058, CDV3, ENSG00000255730, CACNB4, ADAD2, ENSG00000261420, ENSG00000167807, KIF21A, UCHL3, RC3H1, ENSG00000248996,
HOMER2, HOXB4, AP2M1, HBEGF, TAF2, AP006547.1, LINC00877, ATP2B3, USP34-DT, NUF2, SARDH, KLK6, ENSG00000224040, LINC02425, RNU6-338P, ZNF580, PUS7L, C22orf42, PAK5, ENSG00000250344, TMBIM6, TMSB15B, PRPF38A, SPRED1, MOB1B,
ENSG00000278635, STXBP3, GALNT2, PBK, DCK, RNA5SP411, FAT1, SLC2A4RG, ENSG00000280167, CLEC4OP, LAMA4, ATXN3, AC007686.3, CDCA7L, SPARC, CUX2, ALAS1, PLA2G4E, CRYGB, VPS36, ARMC12, AL137798.1, SHOC2, REL, ADCY4,
DPH1, ATP2B1-AS1, AC074286.1, TFAM, RIPOR2, ATP2B4, ENSG00000224816, ENSG00000271220, ENSG00000273217, MTMR1, ACTG1P22, NUTM1, PEBP4-AS1, LINC03234, ITGB8-AS1, CNRIP1, ENSG00000250634, C1orf159, CDK19, ARMC7, CD177, ENSG00000250938, AP006287.2, RNVU1-23, NBPF19,
AL021707.4, CEP120, TRBV28, FREM2, AC245060.5, ENSG00000229715, NKAPD1, FAM186B, NPPC, ZDHHC22, ENSG00000279956, AC125603.1, ZBED3-AS1, PHLDB1, SPMIP5, B3GNT6, HHATL, SEC24B-AS1, NOVA1-DT, RPL9P16, WDPCP, STARD8, TBX18, ENSG00000267147, MPP2,
RNF111, TRIM11, AC093627.3, PRNP, SIRLNT, GLI2, AGBL4, MIR7157, AC078846.1, EPS8L1, ADD3, SIX3-AS1, FAM13A, FBRS, PRKD3-DT, PPP6R1, ENSG00000257818, CCDC150, RPN1, RNA5SP80, LINC02167, LINC02506, CUEDC2, AC124276.1, ENSG00000226478,
ABCA7, ENSG00000275630, AC013553.4, AC010336.3, ENSG00000216775, ENSG00000176970, ENSG00000231920, LINC02963, RNA5SP456, ENSG00000224928, CCDC88C, MAP7D1, PPCDC, TNNT3, RAB2B, KCNIP1-OT1, STYX, IPCEF1, LINC03046, CTNNBIP1, ENSG00000259164, BCRP3, MAP2K2, GOLIM4, BMP6,
ITGB1BP2, PRSS35, EIF4E2, IL15RA, RNU4-23P, SIGLEC15, BTK, ENSG00000259060, TMPRSS11B, ENSG00000229357, ALDH1A2, ENSG00000215067, VPS35, ECE1-AS1, PTPRU, SYNCRIP, AC022182.1, LRRC25, IL10RA, NSF, AL355001.2, GUCD1, LTBR, ENSG00000182621, AL138885.2,
HSP90AA6P, ZNF395, TMEM181, AGER, ZNF423, RNU1-6P, AP2A2, LOC729732, XYLT1, ENSG00000283233, LZTR1, FLT4, EXD1, MIR6860, OTUB1, LOC100128362, ENSG00000236777, OXGR1, NEMF, LOC100288637, TST, RARA, MYO6, RHOF, MUS81,
RN7SL3, HBB, ENSG00000206417, RASL11A, KCNQ5, AC010624.2, BCL2, CCNO, AL031432.3, RCBTB2, ENSG00000181227, GJD3, MRPL3, SLC7A11, PDCD2, SLC25A40, TM7SF3, ZC3H4, ENSG00000248275, ENSG00000280186, ZNF184, SPOCK3, ENSG00000277971, ERBB3, PLAAT4
